Organism: Xenopus tropicalis
Source: Gene Ontology annotations
Aspect: biological process
Evidence codes: IBA biological aspect of ancestor

Genes annotated directly (2):
- cep97 (centrosomal protein 97kDa): involved in, IBA
- odf2l (outer dense fiber of sperm tails 2-like): involved in, IBA

GO term: negative regulation of cilium assembly
Any process that stops, prevents or reduces the frequency, rate or extent of cilium assembly.
Identifier: GO:1902018
Synonyms: down regulation of ciliogenesis; down regulation of cilium assembly; down-regulation of ciliogenesis; down-regulation of cilium assembly; downregulation of ciliogenesis; downregulation of cilium assembly
Parent terms: is a negative regulation of plasma membrane bounded cell projection assembly; is a regulation of cilium assembly; is a negative regulation of organelle assembly
Regulates: negatively regulates cilium assembly
